# somatic motor system

Organism: Mus musculus
Source: Alliance of Genome Resources curated wild-type expression
Aspect: anatomical structure

Genes expressed here (2):
- Elmo1 (engulfment and cell motility 1): (TS28, RNA in situ) PMID:31521773
- Elmo2 (engulfment and cell motility 2): (TS28, RNA in situ) PMID:31521773

Identifier: EMAPA:37953
Parent terms: part of somatic nervous system
